tRNA pseudouridine synthesis
Candida albicans SC5314, Gene Ontology annotations

The intramolecular conversion of uridine to pseudouridine in a tRNA molecule.

Identifier: GO:0031119
Parent terms: is a pseudouridine synthesis; is a tRNA modification
Aspect: biological process
Evidence codes: IBA biological aspect of ancestor

Genes annotated directly (2):
- CAALFM_C501610WA (pseudouridine synthase): involved in, IBA
- CAALFM_C602350CA (pseudouridine synthase): involved in, IBA
